sperm flagellum
Homo sapiens, Harmonizome dataset COMPARTMENTS Text-mining Protein Localization Evidence Scores

A microtubule-based flagellum (or cilium) that is part of a sperm, a mature male germ cell that develops from a spermatid. (Gene Ontology, GO_0036126)

Set type: cellular component
Association: protein-cellular component associations from automated text-mining of biomedical literature
Measurement: association by text-mining

Genes (39):
ATP5MK, KATNAL2, SLC26A8, CATSPERB, CATSPERG, SFXN2, KCNU1, DNAJB13, STARD6, AKAP11, PAQR7, SEPTIN12, SCD5, KLC3, SPAM1, SEPTIN5, CYP24A1, CYP17A1, CATSPER1, AK2, HAS2, RAPSN, AK1, SEPTIN7, HSPD1,
TJP2, HAS1, SCD, HPRT1, GPX4, DNAH9, SHBG, ATP2A2, MSH6, CDSN, VCL, ACO2, SREBF1, CHRNA4
